Organism: Homo sapiens
Source: miEAA, NPInter mature

microRNAs (1):
- hsa-miR-106a-3p

microRNA set: RP11-177H13.2
